allylestrenol
Homo sapiens, DSigDB

Evidence: text mining of abstracts

Genes named with it (1):
- MSD (microcephaly with spastic diplegia (Paine syndrome)): PMID 23739218, 21115001, 24457604, 24129613, 23343754, 24777850
